Gene set: H3K27ac A549 hg19 (part 2 of 2)
Species: Homo sapiens
Database: Enrichr library ENCODE Histone Modifications 2015
Set type: genes marked by a histone modification in a cell type, from ChIP-seq
Resource: http://genome.ucsc.edu/ENCODE/downloads.html

Genes, continued:
TLR5, ADA, SEPTIN5, TXNDC11, ADIPOR2, SLC30A6, C1GALT1C1, KCTD15, POLDIP3, EFCAB12, NPR1, CCS, WTIP, CCNYL1, CIAPIN1, SLC16A1, SCML1, SLC38A9, UBXN1, EEF1AKMT2, SKIL, TSPAN7, MICALL1, ANAPC4, PSME3,
LOC338651, EXOC3-AS1, FBXO3, RELL1, MIR1184-1, ZFC3H1, SAV1, SCN1B, CIPC, OAS3, ANKRD16, FAM161B, NCBP2, MRPL20, SLC9A3-OT1, LINC00471, MGC16275, SEC23A, CEP162, MSL3B, ZSCAN16, GM2A, KANK2, SRRT, RFX5,
GYS1, MZT2A, GSTO2, CFAP119, ATP6V1E1, BRF2, AKIRIN1, ECI1, MRPL46, STRADA, CDK11B, RMND5B, PLCD4, TNKS2, CPQ, C1orf74, QPCTL, EOGT, LOC100294362, PREPL, RAB5B, AKAP9, FAM227B, IFNLR1, PPP3CA-DT,
LRRC40, ADCY6, ACTG1, NCAPG, POU4F1, KAT7, PIKFYVE, CWC15, VPS45, ABLIM1, NPHP1, ARMC6, TRIP11, RAD54L, MBLAC1, AMMECR1L, DYNLRB2, PARP3, ERBB2, S100A5, IFT172, DYNLT2B, C1orf174, USP18, STRBP,
NFKBIZ, BOP1, SLC8B1, ZNF266, C5AR1, MRPL41, NOP14-AS1, POLR3K, OSBPL7, TIPE1, MAN2C1, GXYLT1, ADD1, ZFYVE1, CTSC, CALB2, ZNF77, ERGIC3, MEIOC, LLGL2, ENGASE, MRFAP1, AHI1-DT, PIM2, CENPH,
ZNF48, CDK11A, CEP290, ZNF780B, TMEM167A, PF4, ITGB3BP, SLC25A46, ZNF285, RPL7L1, NDUFA3, KLC4, LOC100507156, GNS, ZFYVE26, MCPH1, KIRREL2, ZNF331, ZNF747, BTAF1, RNF13, UFM1, RIOK1, SGK1, CENPN,
LYAR, SMG7-AS1, FPGT-TNNI3K, NUCB2, PROX1, TMEM203, LHFPL6, MAPT, GUSBP5, CEP89, YES1, PCDHA3, LACC1, FAM43B, DIRAS2, GLMN, SNORD102, PNRC2, CTNNBIP1, CGN, NOLC1, GLYR1, DERL2, SLC15A4, SHPK,
SUOX, NEURL2, MT1X, SARNP, DNAL1, LGALS3BP, ROS1, CPSF2, CCDC110, SAMTOR, ARMC9, SLC35E1, PRKAB1, ALG8, CLPTM1L, B9D1, CASKIN1, ELOB, CHCHD5, RAB11FIP1, PDHB, SLC39A9, SUCO, FAM47E-STBD1, DAPK3,
ARL6, TMEM33, DPY19L2, PSMD13, MRPS18C, PRH1-PRR4, APLN, ADCK5, ASB3, PCDHA4, MIR4276, GAREM1, CCDC191, DNAJC10, TEFM, SMG6, HRH2, RABL2B, VPS54, SNAR-E, LOC100128640, MIR4792, ZNF444, ZNF853, FAM114A2,
ABCF2, DENND4A, PALB2, DSC3, LPCAT4, CCBE1, UNKL, VPS11, CCZ1, RBM19, LOC100506548, NSDHL, RGS20, PCDHGA1, SDF2L1, KLHL22, LAMP3, SND1, TLCD3A, TEKT4P2, MGAT4A, TMA7, RBBP5, DHTKD1, WDR17,
MTHFD2L, BACE1, PRELID2, ST3GAL3, ZWINT, NDUFS3, CDC6, TRAK2, GRK6, ADAMTS6, CSGALNACT2, PLD2, MIR591, MBOAT1, AMIGO1, HSD17B14, VMA21, KATNAL1, NALCN, SSH3, TWNK, GYG2P1, ZFYVE9, C11orf71, MED7,
GNPDA1, SLC25A27, DSN1, PRORSD1P, SUGT1, LANCL1, APTX, TMEM9B, UGDH, SLC6A4, CEACAM1, IDH2, MDGA1, SPAG7, GTF2H5, SSH2, CDIP1, C18ORF21, MRPL58, LOC254128, ACAD8, HECTD4, RBM4, ZNF470, TMEM183A,
RAB15, VTRNA1-1, ASPNAT, BTN2A1, RTL6, DDX5, URM1, PHB1, ANO5, PFKM, MAP3K7, VPS33A, ACTR10, SBF2, CCDC181, POLR3A, RFX7, ABCB10, CDC14A, SEC24B, CNOT9, MFAP4, MKNK1, ABCF3, SFT2D1,
WHRN, SF3B5, ZCCHC9, ESYT3, SAMM50, HEATR5B, SYNPO2, NDUFB3, SLC25A10, LOC728819, MUM1, ZFP30, COX5B, PMVK, TMEM39A, WASHC5, NDUFAF8, GNAO1, SETD2, MLKL, LOC158572, RBM10, AURKA, GRIPAP1, SYTL2,
TAF4, RPS6KA5, FAR1, STAT5B, CEP57L1, ZER1, HDAC11, TECPR1, RAD1, POFUT2, ZNF784, LOC284385, CAPN15, PNKD, ACOT1, AKAP5, CHRDL1, WDR5B, UGT2B7, SNX25, DNAJC28, LOC100133957, GABRG3, MTERF4, TMEM62,
ADAMTSL5, P4HA2, ALPK1, MIR574, KIF12, ZNG1E, PARP10, HACD2, GPRASP3, TSNAX-DISC1, USP28, MTRF1L, SCRIB, ZNF782, COPE, PHKA2, MATN3, RETREG3, IPO13, FIBCD1, GOLGA1, RABEPK, MAP3K13, EFHC2, SLC8A3,
DDX31, SLC38A12, TK1, CEP192, CLUHP3, MIR4453HG, TOB2P1, SLC66A1, CDK5RAP2, ZFP37, PROSER3, RPP25L, RNF166, GGPS1, DNAJC27-AS1, ZNF223, FAM53A, CNTNAP1, PRRG4, WDFY3, BORA, SURF2, ZNF8, EMC1, ST7-OT4,
TAF7, COQ8B, MYO6, AASDHPPT, DDX12P, IWS1, LOC400752, NAA40, GPR137B, COA1, ULK3, ABCD3, FAM220A, PSMC3IP, CTNS, NOVA1, SLC43A3, MMP28, GALNT6, ERMARD, METTL13, VIRMA, DIS3, RABGEF1, ANKH,
MIMS1, CBLB, SPRYD3, TCN2, SNX14, B4GALNT3, CD68, FAM111B, LPIN3, GRHL1, ZNF148, SLC31A1, PAQR3, LOC91450, LOC100507589, INTS15, TGFB1I1, NPHP3-AS1, FCSK, CNKSR3, ZNF438, TMEM135, PASK, GNPTG, SLC68A1,
EMC7, MIR4665, CCDC32, LOC100289511, LOC253039, TSR3, PIGX, THAP4, ZNF141, ZKSCAN8, HRH1, RNF214, USP46, HOXA10-HOXA9, H2BC3, CNOT6L, MIPOL1, LRRC57, CRACR2A, MYG1, VPS16, SLC12A9, ZNF18, GPAM, MGAT1,
STRADB, HPS4, MIR1304, FAM86B1, CHRAC1, LIAT1, TBCEL, UQCC3, ELMO2, DUS4L, LNPEP, TMEM255B, DDIT3, CMC1, CWC22, GON7, KLHL25, LOC285375, PTPRG, TMEM150A, C3orf62, CPLANE2, OTUD6B, CASP4, ZC3H13,
ZC3H18, ZNF397, ABCA5, LOC100505702, NEK2, GPT2, CLP1, ZFAND4, SACK1B, ZNF74, PALD1, SNORD27, YIF1A, CAMK2G, FOXN3, KBTBD3, QNG1, LSM7, RNF181, ZNF248, JRKL, TUFT1, PSAPL1, ANKRD36BP2, BCKDK,
PCDHA12, PLA2R1, BACE2, ALG11, VCPKMT, AKAP7, TUBGCP4, CENPP, EIF4EBP3, CTDSPL, SCAMP2, CNNM4, MED25, SQSTM1, SPATA4, LIMD2, GPATCH11, ANKZF1, PILRB, GSTCD, MCCC1, SMIM15, TNFSF12, STX4, ZNF23,
LOC645166, BCKDHA, TEP1, LOC100505738, ZMAT4, HAS2, TRMT44, PBX3, ADAM17, EVA1B, PBXIP1, PTAR1, BRD9, HNRNPH2, DRAM2, MGAM, MTFR2, ZSCAN9, HOOK3, VPS26C, COPB2, LOC100133612, SENP1, TTLL6, DGCR6L,
VSTM2L, NUDT16L1, LOC728084, NEMF, CD274, PTDSS1, TRIM45, MCOLN2, LOC729234, DHX57, PSME1, ADISSP, SLC43A2, ITGA10, DDX19A, ATG2B, C5orf22, RPL9, TMEM229B, MRPS11, VAV2, SH2B1, CEP104, IPPK, P3H3,
COBLL1, TTLL13, PMS2, C2CD3, FLJ36777, ZDHHC5, CENPO, VRK3, C15orf40, GSPT2, ATM, ZNF212, ERAL1, MTMR12, PLEK2, LINC01559, ZNF829, SNX10, SNORA18, RFX3, PRPF31, NEMP2, PPP2R3C, PGLS, HSPA5,
SOX18, GATAD2A, SLC25A32, STIM1, XRCC3, RAMAC, SLCO4C1, CTR9, ZNF252P-AS1, MTREX, CACTIN-AS1, RAD51, LOC727710, FHIP1B, ACTR6, RMC1, CDKL3, KPTN, SMARCE1, TMEM8B, SEC11C, ZNF284, MSMO1, CNNM2, PABIR1,
FAH, ZNF76, AP3M1, CAMK1, MAP2K7, RASA1, LOC100130992, PCDHGB1, PLA2G4C, NDUFB11, ORC6, GLT8D2, LOC284023, COX7A2, MANSC1, SCARF2, GPR162, ZSCAN30, PPM1M, BTN3A1, TBX1, LOC729506, NDUFB5, SYT9, ZNF142,
DSEL, AMZ2, ZP3, URB1, FCHSD1, KCNF1, SCARA5, NBAS, YTHDF3, CLCN6, GART, SNRNP25, IRGQ, AIFM1, GK, MRPL37, CABP1, LOC730102, ZSWIM6, KRT4, DNAJC27, ERMAP, EXOSC3, AP3B1, KLHDC7A,
OSTM1, SGSM1, LRATD2, SLC25A29, DNMT3A, FBXO48, SIX3, TRIM4, MRPS15, KLHDC3, LOC152217, LRBA, KCNQ1OT1, ZBTB35, GLA, FAM222A, SGSH, TP53BP2, KCNT2, LTBP3, SMYD4, INTS10, UCKL1, ITGA1, CFAP300,
COMMD4, CARD8-AS1, ZNF846, CYB561D2, PTGR2, MAK, SNORD100, FBXL6, KANK4, LOC728752, BPHL, ZNF706, KBTBD6, C9orf163, TNRC6A, AGO3, TMT1A, UBL7, LOC100287765, TIMP1, HDLBP, SDK1, FAM216A, JAGN1, AHCYL2,
ROPN1L, SORT1, TMEM140, ZNF615, LOC100130522, MX1, PGAM5, ANAPC13, FAM86C2P, PHOSPHO2-KLHL23, BMF, ACACA, PHOSPHO2, RAB28, IL11RA, GOT1, LOC728024, LOC100505648, ISG15, TM9SF1, ATRNL1, KIAA0319L, TMEM147, KCNH1, IDH3A,
GLOD4, EIF3I, CCZ1B, SMIM5, ALKBH4, NDUFAF1, TUFM, NVL, INKA1, NELFB, NDUFA6, ASB1, ZBTB42, H2BC26, SCFD1, POLA1, SRGAP3, CRIP2, LOC729852, SRRD, NMUR1, SETD4, NAGPA, MGAT2, ZNF527,
SLC35E4, HAP1, DTX4, FAM149B1, TMEM14A, SLC35A2, ZNF71, BSDC1, DEAF1, FLJ40852, CCT6B, ELP4, CCDC134, MTG2, CYP2S1, EYA2, SRPX2, GPX1, FAM167A, PLXNA3, CXCL8, PCSK4, MRPL27, WDR54, TBL3,
EEIG2, TWSG1, FBXO47, LRRIQ3, MRPS16, SLC45A4, AURKAP1, AKR7A2, ZNF544, CCDC34, LOC100505894, ZNHIT1, PCDHGA7, DMAP1, LRWD1, NDE1, APOC1P1, MICU3, IFT74, KIAA1958, RBMX2, NNT, C19orf12, TMEM145, SIRT2,
THAP2, C1GALT1, DUSP26, PPP2R5B, NDUFAF4, TSTD2, ZC3H7A, FKBP10, PPP1R3C, DKK3, ARRDC1-AS1, IRF9, PALM2AKAP2, PCYT1A, MACO1, LOC100652759, PDK3, TOP2B, TMEM117, PPP1R42, ERCC3, TLK2, C19orf25, RNF182, CD8A,
TIMM22, CAND2, HCFC2, EHHADH, ZDHHC3, DLL1, RYBP, GPT, XRCC4, DHRS11, CCDC6, MFAP1, ITGA3, ARNT2, LOC100507462, LAMC3, PECR, RER1, SAXO6, DENND3, RASSF8, ASAP3, ELMOD3, SLC19A2, PACRGL,
ENDOG, TESMIN, MSI1, WDR62, PIGQ, MTERF2, HEY1, GTF2H2C, PCLO, CCDC63, CENPBD1P, COIL, TPRA1, HOMEZ, TLE5, FAM171B, DAGLA, AGPAT4, ATG3, RAB43, COMMD3, UPK3B, PLEKHO2, ATP5F1E, LOC100287042,
BCLAF1, RBFOX2, MED1, ANAPC7, CHMP4C, LMBR1L, DENND6B, LOC646626, ATP5PB, RINL, ZNF252P, HCG11, LZTR1, ARID4A, MTERF1, THUMPD3, ARL5B, PRKACB, SOX7, CYB561, CALCRL, SPRING1, RPN2, PHC1, FBXO38,
SAP30BP, C8orf82, ZNF704, EIF6, RALA, EPB41L5, TEAD3, GLIPR2, TRIM5, KLHDC1, OSCP1, METTL18, AXIN1, ACOX3, WDR70, SPIN3, ZNF155, CPAP, CCDC85A, MRPL39, SGMS1, SUPT6H, NECAP1, HSD17B10, SNORD65,
LOC285540, LOC92249, RPUSD1, GATD3, LYSMD3, ZNF815P, MXD3, IFITM2, HYKK, TLE2, CCDC169, AP5Z1, ARMCX3, MRPL32, SEC22C, AP1AR, SDF2, TTC38, SLEAR, HEXA-AS1, AIP, CPSF4, TNS4, KIAA0825, PHF7,
TLE4, SIMC1, ATXN2L, CYREN, ARL2-SNX15, SLC30A4, ALDH4A1, SNORD46, CCNO, IFIT1, KLF2, ORMDL1, PCDHA5, POLR2J4, APEH, ZNF586, OXSM, GTF3C2, LOC100288974, APIP, LOC100506451, ZDHHC23, TSC1, WASH2P, TMEM106A,
ZNF573, CORO1A, RELA, ZNF510, SCNM1, TMEM80, ENO4, TTC21B, WBP1L, NOL11, CLSTN1, LINC00410, CLN8, SZT2, CYB5R1, DNAJA3, ARID4B, RTN1, NRF1, NHERF1, COX4I1, SLAIN2, USP4, H4C3, ROGDI,
YWHAH-AS1, WDR19, CCN4, CA9, IBTK, RPF2, SETBP1, C1D, CDK8, PCDHGB3, ZNF286A, INTS4, ZNF620, TMEM208, BCDIN3D, BTN3A3, MTMR2, LSM14B, PTPDC1, TMUB2, BCL2L13, HTT, HAUS8, TRAPPC2L, SLC25A14,
HSD17B7P2, FBLN7, ELL3, PLA2G12A, ANXA13, CAPG, ANKMY2, KDM1B, HMG20B, KLHL5, IRS4, DACT1, ZYX, ZNF43, SNORA44, RSPH14, ST6GALNAC3, CRYL1, SLC16A10, SOCS1, IK, F11R, EIF3L, CCDC163, AXIN2,
UPF3A, DOLK, HAX1, LOC100128191, AMZ2P1, MRPL55, WSCD1, LOC399815, ATP23, GHR, SACK1G, SNORD1B, ZNF568, CYP2U1, MTMR1, ZBTB4, QSOX1, SENP2, PSMG1, SLC1A1, GAB1, RELCH, HSPA2, OBI1, RIC8A,
BTD, ZNF451, UBXN8, EFCAB7, HPS3, STT3B, LOC100272217, FAN1, FGF8, DCTN5, ERCC6, ALG10B, RCBTB1, LOC100507086, LINC00339, CPD, TBCE, MRPL45P2, RBM27, PIDD1, COX6A1, GLRA3, WDR75, TP63, CTU2,
CFAP61, ATP5MC1, B3GNT7, KRT10-AS1, MCMDC2, CLIC3, RAVER1, AK9, TMEM230, AIF1L, AP5B1, DDX60L, MOAP1, RHBG, TMX2, PPP6C, FAM168B, PORCN, STAG3L2, MORN2, SNAI2, THOC1, NPAT, BUB1, PSRC1,
INO80, HERC5, PSMD5, PAK1IP1, PRPF39, NBPF1, DCAF1, TAF5, SYDE2, CREBL2, ZNF582, HDAC6, TUBG1, LOC100129427, RBBP4, LOC387723, TAPBPL, GLMP, WDR91, NKRF, POP7, PIBF1, SOCS7, STK32B, TRPA1,
TUBB4B, KCNH3, TAF9B, TMEM61, RCHY1, COPG1, TIMM10, KBTBD4, GFM2, SMUG1, KGD4, PRCC, BLOC1S5, CNOT3, RALGAPB, TSPYL2, CATSPERE, IFNAR1, SCN8A, CFAP20DC, TRIP13, ZNF488, CALR3, RBM42, ZBTB47,
LOC646762, DPY19L3, LLPH, MNS1, ARL1, TTC13, ARL4C, ALDH5A1, SLC25A4, ACAD9, ORC3, ZNF773, H4C8, TAF6L, RALBP1, SDHAP2, SLC16A13, SMNDC1, RSU1, ASPA, ANKIB1, LOC641298, RBM34, MAML1, POLG,
MERTK, WSB2, DIDO1, ERCC6L2-AS1, CSAD, LENEP, DPY30, LRRC46, NMT1, ZRANB3, ZNF234, COMMD10, CNPY1, FLT4, HS1BP3, CXADR, SPCS1, CBY1, POP4, IL4I1, ZNF565, UTP25, LRRC14, SLC71A2, NFS1,
ZNF843, SNPH, LTBP1, POLR3D, SMAGP, ATP1B2, YY1AP1, MBNL1-AS1, ERLIN1, EML5, L3MBTL1, ATXN1, RPAP3, WASHC2A, FBXO41, ZNF461, BST1, SCO1, ABCB7, CENPQ, FANCD2, ZNF546, CYB561D1, TINF2, LOC730101,
SMO, MBD5, BCAM, CD46, CCDC137, RHPN1, ZNF883, POLQ, LOC148189, PXYLP1, DHDH, DIAPH3, FRA10AC1, DONSON, MYBL1, ZMYND10, SHOX2, PPWD1, BLOC1S5-TXNDC5, ST8SIA6, TRMT6, CIMIP2C, AIDA, RNF20, NUDT21,
COX15, MECR, FSAF1, MIR1184-2, WDR77, APEX2, AFAP1L1, HUNK, GCHFR, SKP2, SNORD24, ENTPD7, KPNA2, LOC100287944, CSTF2T, SRM, ZNF547, SLC22A11, PCDHAC1, CSTF2, TSNAX, UFD1, MIR4669, CAMKMT, P2RY2,
NXT1, FZD1, SLC25A19, STRIP2, CYP4F3, ACTN2, HES2, LOC100859930, PGBD2, EMC8, DUSP3, CEBPA, GANC, LOC100271836, SNX22, PTCD3, FNDC4, CEMIP, GNPAT, FBXW9, CWF19L1, CFAP70, XXYLT1, GKN2, KDM4D,
LRRC75B, SUGP2, DCUN1D3, DHX38, LAMB2, FBXO33, GABRQ, MC4R, MFN1, DPH3, PARP16, CAP1, PCIF1, AASDH, GOLPH3L, HMGCL, HELLS, CRLF2, POLR3C, NUF2, HAUS2, CNPY4, TEF, COQ9, VCPIP1,
RNGTT, URGCP, EML3, DTX3L, TRAPPC2, RHBDL3, HYAL3, NTAN1, KIAA1586, DDX41, KRABD4, CFAP77, DDX10, CCT7, SH3D19, LRIF1, SP2, WDR48, SEPTIN7P2, UBE2G2, SLC9A7, FXYD5, PPFIBP2, OXLD1, ZNF174,
RHOG, ATP8A1, MDN1, CCDC87, ATP8B3, CCNQ, RPA1, MEA1, CHCHD6, MIR4435-2, BOK-AS1, SMARCAL1, USP49, ZNF391, F7, MAGI1, LOC375190, PTPN23, IRF2BP2, APBB1, COPS6, SNORD1A, INSL4, PRDX5, GOLM2,
GDAP2, DGKE, FLCN, EIF4ENIF1, C1QTNF1, TPR, TMED4, CFAP210, HBS1L, CREG1, GAA, CYP39A1, SELENOF, ZNF230, POLD2, EXO5
